GOBP_INSEMINATION
Homo sapiens, MSigDB 2026.2.Hs, GO biological process

insemination

Exact source: GO:0007320

Members (8):
AVPR1A, SERPINA5, OXT, TACR1, KLK14, EDDM3A, SEMG1, TAC1
